# Ttc9

Organism: Mus musculus
Source: miEAA, NPInter mature

microRNAs (5):
- mmu-miR-126a-5p
- mmu-miR-130b-3p
- mmu-miR-18a-3p
- mmu-miR-201-5p
- mmu-miR-455-3p
